# amyloid precursor protein metabolic process

Organism: Rattus norvegicus
Source: Gene Ontology annotations
Aspect: biological process
Evidence codes: IBA biological aspect of ancestor; IEA electronic annotation; ISO sequence orthology; ISS sequence or structural similarity

The chemical reactions and pathways involving amyloid precursor protein (APP), the precursor of amyloid-beta, a glycoprotein associated with Alzheimer's disease.

Genes annotated directly (10):
- Aph1a (aph-1A gamma-secretase subunit): involved in, ISO
- Apoe (apolipoprotein E): involved in, ISO
- Dlg1 (discs large MAGUK scaffold protein 1): acts upstream of or within, ISO
- Ldlrap1 (low density lipoprotein receptor adaptor protein 1): involved in, ISO
- Naglu (N-acetyl-alpha-glucosaminidase): acts upstream of or within, ISO
- Ncstn (nicastrin): acts upstream of or within, ISO | involved in, ISS; IEA; ISO
- Nsg1 (neuronal vesicle trafficking associated 1): involved in, ISS; IEA; ISO
- Psen1 (presenilin 1): involved in, ISS; IEA; ISO
- Psenen (presenilin enhancer gamma secretase subunit): involved in, ISS; IEA; ISO
- Tmcc2 (transmembrane and coiled-coil domain family 2): involved in, IBA; IEA; ISO

Shown not to apply (1):
- Prnp (prion protein): involved in, ISO

Further genes annotated to more specific terms (13):
Adam19, Adam9, Cln3, Adam17, Abca7, Adam10, Dhcr24, Abcg1, Aph1b, Psen2, Ca14, Apoa1, Bace1

Identifier: GO:0042982
Synonyms: amyloid precursor protein metabolism; APP metabolic process; APP metabolism
Parent terms: is a protein metabolic process
Child terms with annotated genes: amyloid precursor protein biosynthetic process (1); amyloid precursor protein catabolic process (17)
